Organism: Sus scrofa
Source: Gene Ontology annotations
Aspect: cellular component
Evidence codes: IEA electronic annotation

Genes annotated directly (1):
- RPL38 (ribosomal protein L38): part of, IEA

GO term: eukaryotic 80S initiation complex
A protein complex composed of the large and small ribosomal subunits, methionyl-initiatior tRNA, and the capped mRNA. The initiator tRNA is positioned at the ribosomal P site at the AUG codon corresponding to the beginning of the coding region.
Identifier: GO:0033291
Parent terms: is a translation initiation complex
